# MLXIPL (MLX interacting protein like)

Organism: Homo sapiens
Source: RegNetwork

Targets (3):
MLX, TXNIP, NIF3L1
